SCF-dependent proteasomal ubiquitin-dependent protein catabolic process
Mus musculus, Gene Ontology annotations

The chemical reactions and pathways resulting in the breakdown of a protein or peptide by hydrolysis of its peptide bonds, initiated by the covalent attachment of ubiquitin, with ubiquitin-protein ligation catalyzed by an SCF (Skp1/Cul1/F-box protein) complex, and mediated by the proteasome.

Identifier: GO:0031146
Synonyms: SCF-dependent proteasomal ubiquitin-dependent protein breakdown; SCF-dependent proteasomal ubiquitin-dependent protein catabolism; SCF-dependent proteasomal ubiquitin-dependent protein degradation
Parent terms: is a proteasome-mediated ubiquitin-dependent protein catabolic process
Aspect: biological process
Evidence codes: IBA biological aspect of ancestor; IDA direct assay; IEA electronic annotation; IMP mutant phenotype; ISO sequence orthology; ISS sequence or structural similarity

Genes annotated directly (24):
- Btrc (beta-transducin repeat containing protein): acts upstream of or within, IDA (has input Btg4) PMID:32558204 | involved in, IDA PMID:21911472; IBA; IEA; ISO
- Ccnf (cyclin F): involved in, ISS; IEA; ISO
- Cul1 (cullin 1): acts upstream of or within, ISO | involved in, IDA PMID:12140560; IBA; IEA; ISO
- Cul5 (cullin 5): acts upstream of or within, ISO | involved in, IBA
- Fbxl18 (F-box and leucine-rich repeat protein 18): involved in, IEA
- Fbxl2 (F-box and leucine-rich repeat protein 2): involved in, IDA PMID:23542741; ISS; IBA; IEA; 1 more
- Fbxl3 (F-box and leucine-rich repeat protein 3): involved in, IDA PMID:23452855; IDA PMID:23452856; ISS; IBA; 2 more
- Fbxl7 (F-box and leucine-rich repeat protein 7): involved in, IMP PMID:22306998; IMP PMID:25778398; IBA; IEA; 1 more
- Fbxo2 (F-box protein 2): involved in, IDA PMID:12140560; IBA; IEA
- Fbxo24 (F-box protein 24): involved in, IEA; ISO
- Fbxo3 (F-box protein 3): involved in, IDA PMID:23542741; IEA; ISO
- Fbxo38 (F-box protein 38): involved in, IEA; ISS; IBA; ISO
- Fbxo4 (F-box protein 4): involved in, IEA; ISS; IBA; ISO
- Fbxo42 (F-box protein 42): involved in, IEA; ISO
- Fbxo46 (F-box protein 46): involved in, ISS; IEA; ISO
- Fbxo6 (F-box protein 6): involved in, IDA PMID:12939278; IBA; IEA; ISO
- Fbxo7 (F-box protein 7): involved in, IEA; ISO
- Fbxw11 (F-box and WD-40 domain protein 11): involved in, IMP PMID:11896578; ISS; IBA; IEA; 1 more
- Fbxw5 (F-box and WD-40 domain protein 5): involved in, IDA PMID:23314863; IEA; ISO
- Fbxw7 (F-box and WD-40 domain protein 7): involved in, IDA PMID:21953459; ISS; IBA; IEA; 1 more
- Kif14 (kinesin family member 14): involved in, ISS; IEA; ISO
- Rbx1 (ring-box 1): acts upstream of or within, ISO | involved in, IDA PMID:12140560; ISS; IEA; ISO
- Skp1 (S-phase kinase-associated protein 1): involved in, IDA PMID:12140560; IBA; IEA; ISO
- Wwtr1 (WW domain containing transcription regulator 1): acts upstream of or within, IMP PMID:17636028

Genes annotated directly: acts upstream of or within, ISO (18):
- Ube2c (ubiquitin-conjugating enzyme E2C)
- Mtor (mechanistic target of rapamycin kinase)
- Rps6kb1 (ribosomal protein S6 kinase B1)
- Cdc20 (cell division cycle 20)
- Rragc (Ras-related GTP binding C)
- Ube2s (ubiquitin-conjugating enzyme E2S)
- Ufl1 (UFM1 specific ligase 1)
- Anapc11 (anaphase promoting complex subunit 11)
- Prkaa1 (protein kinase, AMP-activated, alpha 1 catalytic subunit)
- Rnf7 (ring finger protein 7)
- Ywhag (tyrosine 3-monooxygenase/tryptophan 5-monooxygenase activation protein, gamma polypeptide)
- Akt1 (Akt serine/threonine kinase 1)
- Fnip1 (folliculin interacting protein 1)
- Flcn (folliculin)
- Gsk3b (glycogen synthase kinase 3 beta)
- Map3k7 (mitogen-activated protein kinase kinase kinase 7)
- Csnk1a1 (casein kinase 1, alpha 1)
- Atm (ataxia telangiectasia mutated)

Genes annotated directly: involved in, IBA (19):
- Fbxl20 (F-box and leucine-rich repeat protein 20)
- Fbxl21 (F-box and leucine-rich repeat protein 21)
- Cul2 (cullin 2)
- Fbxl16 (F-box and leucine-rich repeat protein 16)
- Amn1 (antagonist of mitotic exit network 1)
- Fbxw4 (F-box and WD-40 domain protein 4)
- Fbxo39 (F-box protein 39)
- Fbxl8 (F-box and leucine-rich repeat protein 8)
- Skp2 (S-phase kinase-associated protein 2)
- Fbxl22 (F-box and leucine-rich repeat protein 22)
- Fbxl12 (F-box and leucine-rich repeat protein 12)
- Fbxl13 (F-box and leucine-rich repeat protein 13)
- Fbxl9 (F-box and leucine-rich repeat protein 9)
- Dmac2 (distal membrane arm assembly complex 2)
- Fbxo48 (F-box protein 48)
- Fbxl4 (F-box and leucine-rich repeat protein 4)
- Fbxl14 (F-box and leucine-rich repeat protein 14)
- Nccrp1 (non-specific cytotoxic cell receptor protein 1 homolog (zebrafish))
- Fbxl6 (F-box and leucine-rich repeat protein 6)

Genes annotated directly: involved in, ISS; IBA; IEA; ISO (5):
Fbxo31, Fbxl15, Fbxo9, Fbxl5, Fbxl17

Genes annotated directly: involved in, IBA; IEA (4):
- Fbxo22 (F-box protein 22)
- Fbxo44 (F-box protein 44)
- Fbxo17 (F-box protein 17)
- Fbxo27 (F-box protein 27)
